# Torsade de pointes

Organism: Homo sapiens
Source: Human Phenotype Ontology gene annotations

A type of ventricular tachycardia characterized by polymorphioc QRS complexes that change in amplitue and cycle length, and thus have the appearance of oscillating around the baseline in the EKG.

Genes with this phenotype in their diseases (13):
- ALG10B (ALG10 alpha-1,2-glucosyltransferase B): long QT syndrome 2 (OMIM:613688)
- HCN4 (hyperpolarization activated cyclic nucleotide gated potassium channel 4): sick sinus syndrome 2, autosomal dominant (OMIM:163800, 1/1)
- KCNE1 (potassium voltage-gated channel subfamily E regulatory subunit 1): long QT syndrome 5 (OMIM:613695); Jervell and Lange-Nielsen syndrome (ORPHA:90647, frequent); Jervell and Lange-Nielsen syndrome 2 (OMIM:612347)
- KCNE2 (potassium voltage-gated channel subfamily E regulatory subunit 2): long QT syndrome 6 (OMIM:613693, 1/3)
- KCNH2 (potassium voltage-gated channel subfamily H member 2): long QT syndrome 2 (OMIM:613688)
- KCNJ2 (potassium inwardly rectifying channel subfamily J member 2): Andersen-Tawil syndrome (ORPHA:37553, occasional)
- KCNJ5 (potassium inwardly rectifying channel subfamily J member 5): long QT syndrome 13 (OMIM:613485, 1/11); Andersen-Tawil syndrome (ORPHA:37553, occasional)
- KCNQ1 (potassium voltage-gated channel subfamily Q member 1): Jervell and Lange-Nielsen syndrome 1 (OMIM:220400); long QT syndrome 1 (OMIM:192500, 1/6); Jervell and Lange-Nielsen syndrome (ORPHA:90647, frequent)
- NAA10 (N-alpha-acetyltransferase 10, NatA catalytic subunit): Ogden syndrome (OMIM:300855)
- RYR2 (ryanodine receptor 2): Cardiac Arrhythmias (OMIM:115000, 1/46)
- SCN5A (sodium voltage-gated channel alpha subunit 5): long QT syndrome 3 (OMIM:603830, 11/11)
- SNTA1 (syntrophin alpha 1): long QT syndrome 12 (OMIM:612955)
- TANGO2 (transport and golgi organization 2 homolog): recurrent metabolic encephalomyopathic crises-rhabdomyolysis-cardiac arrhythmia-intellectual disability syndrome (OMIM:616878, 3/13)

Identifier: HP:0001664
Synonyms: Torsades de pointes
Parent terms: is a Ventricular arrhythmia
